TG(18:1(11Z)/18:1(9Z)/20:4(5Z,8Z,11Z,14Z))
Homo sapiens, Harmonizome dataset HMDB Metabolites of Enzymes

Link: http://www.hmdb.ca/metabolites/HMDB49292
Set type: metabolite
Association: protein-metabolite associations by manual literature curation
Measurement: association by literature curation

Genes (34):
- LIPF (lipase F, gastric type)
- PNLIP (pancreatic lipase)
- LIPA (lipase A, lysosomal acid type)
- SLC27A1 (solute carrier family 27 member 1)
- PNLIPRP2 (pancreatic lipase related protein 2 (gene/pseudogene))
- CD36 (CD36 molecule (CD36 blood group))
- CPT1A (carnitine palmitoyltransferase 1A)
- CETP (cholesteryl ester transfer protein)
- PNPLA3 (patatin like domain 3, 1-acylglycerol-3-phosphate O-acyltransferase)
- LIPG (lipase G, endothelial type)
- CEL (carboxyl ester lipase)
- MOGAT3 (monoacylglycerol O-acyltransferase 3)
- MOGAT1 (monoacylglycerol O-acyltransferase 1)
- MTTP (microsomal triglyceride transfer protein)
- CES1 (carboxylesterase 1)
- APOA1 (apolipoprotein A1)
- APOB (apolipoprotein B)
- APOC3 (apolipoprotein C3)
- P4HB (prolyl 4-hydroxylase subunit beta)
- MGLL (monoglyceride lipase)
- MOGAT2 (monoacylglycerol O-acyltransferase 2)
- LIPC (lipase C, hepatic type)
- PLB1 (phospholipase B1)
- DGAT1 (diacylglycerol O-acyltransferase 1)
- PNPLA4 (patatin like domain 4, phospholipase and triacylglycerol lipase)
- APOA5 (apolipoprotein A5)
- APOA4 (apolipoprotein A4)
- CPT1B (carnitine palmitoyltransferase 1B)
- DGAT2 (diacylglycerol O-acyltransferase 2)
- PNLIPRP1 (pancreatic lipase related protein 1)
- APOE (apolipoprotein E)
- LPL (lipoprotein lipase)
- CPT2 (carnitine palmitoyltransferase 2)
- LIPE (lipase E, hormone sensitive type)
